# Leukemia_Li07_12genes_DNARepair

Organism: Homo sapiens
Source: GeneSigDB
Tissue: Leukemia
Study organism: Human
Platform: affy_Hu6800
Source paper: PMID 17313671, SuppTable1e1

Supplementary Table1e Genes over-expressed in the highest PKC-? expressing (quartile 4) DLBCL patients: DNA repair

Genes (12):
- BTG2 (BTG anti-proliferation factor 2)
- DDB1 (damage specific DNA binding protein 1)
- ERCC1 (ERCC excision repair 1, endonuclease non-catalytic subunit)
- ERCC2 (ERCC excision repair 2, TFIIH core complex helicase subunit)
- ERCC5 (ERCC excision repair 5, endonuclease)
- MBD4 (methyl-CpG binding domain 4, DNA glycosylase)
- MPG (N-methylpurine DNA glycosylase)
- RPA1 (replication protein A1)
- TLK1 (tousled like kinase 1)
- XPA (XPA, DNA damage recognition and repair factor)
- XRCC6 (X-ray repair cross complementing 6)
- ZMYM2 (zinc finger MYM-type containing 2)
